# CAGGCUC

Organism: Rattus norvegicus
Source: miEAA, miRBase Seed family mature

microRNAs (3):
rno-miR-344a-5p rno-miR-484 rno-miR-6334
